A2M (Homo sapiens): relations recorded in curated interaction databases

A2M interacts with ABCC6 (BioGRID) [PMID 29704455]; ABHD17C (IntAct) [PMID 32814053]; ACTB (IntAct/BioGRID) [PMID 17174955, 21163940]; ADAM19 (HPRD) [PMID 11162584]; ADAMTS1 (BioGRID/HPRD) [PMID 10373500]; ADAMTS12 (IntAct) [PMID 18485748]; ADAMTS7 (IntAct) [PMID 18485748]; AGO2 (BioGRID) [PMID 25681748]; AGPAT1 (BioGRID) [PMID 33961781]; ALKBH5 (BioGRID) [PMID 35831314]; ALPP (IntAct) [PMID 17174955]; AMBP (BioGRID/HPRD) [PMID 1697852, 7519849]; ANXA6 (HPRD) [PMID 15226301]; ANXA7 (IntAct/BioGRID) [PMID 21900206]; AP1M2 (BioGRID) [PMID 21163940]; AP2B1 (IntAct) [PMID 32814053]; APBB1 (IntAct) [PMID 24284412]; APOD (IntAct) [PMID 17174955]; APOE (IntAct/BioGRID/HPRD) [PMID 9831625, 21163940]; APP (IntAct/DIP/BioGRID) [PMID 9501253, 21163940]; ARL8B (IntAct) [PMID 17174955]; ASAH1 (IntAct) [PMID 17174955]; ATF7IP (BIND/HPRD) [PMID 15231748]; ATP1A1 (BioGRID) [PMID 21163940]; ATP5F1A (IntAct) [PMID 17174955].
A2M interacts with ATP5F1B (IntAct) [PMID 17174955]; ATP5IF1 (IntAct) [PMID 32814053]; ATP6V0D1 (IntAct) [PMID 17174955]; ATP6V1A (IntAct) [PMID 17174955]; ATP6V1B2 (IntAct) [PMID 17174955]; AZU1 (IntAct) [PMID 17174955]; B2M (BioGRID/HPRD) [PMID 10731476]; BMP7 (BioGRID) [PMID 33961781]; BRF1 (BioGRID) [PMID 30413534]; BRK1 (IntAct) [PMID 32814053]; C11orf58 (IntAct/BioGRID/HPRD) [PMID 16169070, 21900206]; C1QBP (IntAct) [PMID 28565870]; CAPN6 (IntAct) [PMID 17174955]; CCR1 (BioGRID) [PMID 33961781]; CDC37 (BioGRID) [PMID 21163940]; CDC42 (IntAct/BioGRID) [PMID 18230642, 18624398]; CDK11A (IntAct/BioGRID) [PMID 23602568]; CDK2AP2 (IntAct/BioGRID) [PMID 21900206]; CDK7 (IntAct/BioGRID) [PMID 23602568]; CDKN1A (IntAct/BioGRID) [PMID 21900206]; CELA1 (HPRD) [PMID 6153632]; CFTR (IntAct/BioGRID) [PMID 17110338, 26618866]; CIR1 (BioGRID) [PMID 33961781]; CKMT1A (IntAct) [PMID 17174955]; CKMT1B (IntAct) [PMID 17174955].
A2M interacts with CLEC2B (IntAct) [PMID 32814053]; COPS3 (IntAct) [PMID 32814053]; CPB2 (BioGRID) [PMID 8662763]; CRTAC1 (IntAct/BioGRID) [PMID 28514442, 33961781]; CSF2 (IntAct) [PMID 32814053]; CTNNB1 (IntAct) [PMID 32814053]; CTSB (HPRD) [PMID 2476070]; CTSE (HPRD) [PMID 12631277]; CTSG (IntAct) [PMID 17174955]; CUL9 (BioGRID) [PMID 31343991]; CYFIP1 (IntAct) [PMID 32814053]; CYP11A1 (IntAct) [PMID 17174955]; CYP19A1 (IntAct) [PMID 17174955]; CYP2C18 (IntAct/BioGRID) [PMID 21163940]; CYP2C8 (IntAct/BioGRID) [PMID 21163940]; DAZ3 (IntAct) [PMID 32814053]; DDOST (IntAct) [PMID 17174955]; DDX20 (IntAct) [PMID 32814053]; DLST (IntAct) [PMID 17174955]; DNAJB1 (BioGRID) [PMID 21163940]; DNTTIP1 (IntAct) [PMID 32814053]; DUSP14 (BioGRID) [PMID 28675297]; ECSIT (IntAct/BioGRID) [PMID 21163940]; EGFL7 (IntAct/BioGRID) [PMID 28514442]; EGFL8 (BioGRID) [PMID 33961781].
A2M interacts with EGLN2 (BioGRID) [PMID 21163940]; ELAVL3 (IntAct/BioGRID) [PMID 21163940]; ENO2 (BioGRID) [PMID 21163940]; EOGT (IntAct/BioGRID) [PMID 28514442, 33961781]; ERAL1 (IntAct) [PMID 32814053]; EVI5L (BioGRID) [PMID 21163940]; EXOSC1 (IntAct/BioGRID) [PMID 21163940]; F13B (IntAct) [PMID 31159152]; FANCD2 (BioGRID) [PMID 31180492]; FARSA (IntAct/BioGRID) [PMID 21163940]; FBXL12 (BioGRID) [PMID 21163940]; FBXO6 (BioGRID) [PMID 22268729]; FBXW4 (BioGRID) [PMID 21163940]; FCGBP (IntAct) [PMID 20423149]; FIS1 (BioGRID) [PMID 21163940]; FKBP14 (IntAct/BioGRID) [PMID 28514442, 33961781]; FOXA2 (IntAct) [PMID 32814053]; FOXC1 (BioGRID) [PMID 34551306]; FOXO1 (BioGRID) [PMID 36964488]; FOXR1 (IntAct) [PMID 32814053]; FSBP (BioGRID) [PMID 35831314]; FZD4 (IntAct) [PMID 32814053]; GALNT12 (IntAct/BioGRID) [PMID 28514442, 33961781]; GAPDH (IntAct) [PMID 17174955]; GBA1 (IntAct) [PMID 17174955].
A2M interacts with GCDH (IntAct/BioGRID) [PMID 21163940]; GDPD1 (IntAct/BioGRID) [PMID 26186194, 28514442, 33961781]; GEM (IntAct/BioGRID) [PMID 18230642, 18624398]; GJA1 (BioGRID) [PMID 35391932]; GLB1 (IntAct) [PMID 17174955]; GNG8 (BioGRID) [PMID 33961781]; GRB2 (IntAct/BioGRID) [PMID 18230642, 18624398]; GUSB (IntAct) [PMID 17174955]; H2AX (IntAct/BioGRID) [PMID 21900206]; H2AZ1 (IntAct) [PMID 32814053]; H3C1 (IntAct) [PMID 32814053]; H3C10 (IntAct) [PMID 32814053]; H3C11 (IntAct) [PMID 32814053]; H3C12 (IntAct) [PMID 32814053]; H3C2 (IntAct) [PMID 32814053]; H3C3 (IntAct) [PMID 32814053]; H3C4 (IntAct) [PMID 32814053]; H3C6 (IntAct) [PMID 32814053]; H3C7 (IntAct) [PMID 32814053]; H3C8 (IntAct) [PMID 32814053]; HAPLN3 (IntAct/BioGRID) [PMID 28514442, 33961781]; HDLBP (BioGRID) [PMID 36244648]; HIPK1 (IntAct/BioGRID) [PMID 23602568]; HMOX2 (IntAct/BioGRID) [PMID 21900206]; HOXC4 (IntAct) [PMID 32814053].
A2M interacts with HSP90AA1 (BioGRID) [PMID 31273033]; HSPA5 (IntAct/BioGRID/HPRD) [PMID 12194978, 17174955]; HSPA8 (BioGRID) [PMID 32687490]; HSPB2 (IntAct/BioGRID) [PMID 26465331]; HSPD1 (IntAct) [PMID 17174955]; IFIT3 (IntAct/BioGRID) [PMID 21163940]; IFIT5 (IntAct/BioGRID) [PMID 21163940]; IGF1R (IntAct/BioGRID) [PMID 35384245]; IGSF8 (BioGRID) [PMID 21163940]; IL10 (IntAct/BioGRID/HPRD) [PMID 10714547, 25241761]; IL1B (IntAct/BioGRID/HPRD) [PMID 9714181, 25241761]; IL4 (BioGRID) [PMID 10714547]; ING1 (HPRD) [PMID 12890555]; IQSEC1 (IntAct) [PMID 32814053]; ITLN2 (BioGRID) [PMID 33961781]; KAT5 (IntAct) [PMID 32814053]; KCTD15 (BioGRID) [PMID 29665387]; KLK1 (BioGRID) [PMID 3643793]; KLK10 (BioGRID) [PMID 33961781]; KLK13 (BioGRID) [PMID 14687906]; KLK2 (HPRD) [PMID 9428387]; KLK3 (IntAct/BioGRID/HPRD) [PMID 1702714, 8583572, 25241761]; KLK5 (HPRD) [PMID 12890555]; KRTAP10-7 (IntAct) [PMID 32814053]; KRTAP8-1 (IntAct) [PMID 32814053].
A2M interacts with LCAT (BioGRID/HPRD) [PMID 11435418]; LEP (BioGRID/HPRD) [PMID 9724081]; LHX6 (IntAct) [PMID 32814053]; LNX1 (IntAct) [PMID 32814053]; LONP1 (IntAct/BioGRID) [PMID 21163940]; LOXL1 (IntAct/BioGRID) [PMID 28514442, 33961781]; LRP1 (BioGRID/HPRD) [PMID 10652313, 15226301]; LYN (IntAct) [PMID 32814053]; LYZ (HPRD) [PMID 2467766]; MAOA (IntAct) [PMID 17174955]; MAPK6 (IntAct/BioGRID) [PMID 23602568]; MAPT (IntAct) [PMID 26402096, 35063084]; MAST1 (IntAct/BioGRID) [PMID 21163940]; MATN2 (BioGRID) [PMID 33961781]; MED4 (IntAct/BioGRID) [PMID 25281560]; METRN (IntAct/BioGRID) [PMID 28514442, 33961781]; METRNL (IntAct/BioGRID) [PMID 28514442, 33961781]; MGARP (IntAct) [PMID 32814053]; MLST8 (IntAct/BioGRID) [PMID 21163940]; MMP2 (IntAct/BioGRID/HPRD) [PMID 9344465, 25241761]; MNDA (IntAct) [PMID 32814053]; MPO (IntAct) [PMID 17174955]; MRFAP1 (IntAct) [PMID 32814053]; MRTFA (IntAct) [PMID 32814053]; MTMR14 (BioGRID) [PMID 28675297].
A2M interacts with MUC2 (IntAct) [PMID 20423149]; MYOC (BioGRID/HPRD) [PMID 16289162]; NCDN (IntAct/BioGRID) [PMID 21163940]; NDN (IntAct/BioGRID) [PMID 32529326]; NGF (BioGRID/HPRD) [PMID 10681572]; NOS3 (IntAct/BioGRID) [PMID 21163940]; NUDT21 (IntAct/BioGRID) [PMID 21900206]; OAT (BioGRID) [PMID 35831314]; OGA (IntAct/BioGRID) [PMID 21163940]; OR2A4 (BioGRID) [PMID 33961781]; OTUB1 (IntAct) [PMID 32814053]; OTUD7B (IntAct) [PMID 32814053]; P2RX6 (BioGRID) [PMID 33961781]; PAEP (BioGRID/HPRD) [PMID 11023837]; PARK7 (IntAct) [PMID 32814053]; PAXIP1 (IntAct/BioGRID) [PMID 21163940]; PDE2A (BioGRID) [PMID 33087821]; PDE6D (BioGRID) [PMID 33961781]; PDF (IntAct/BioGRID) [PMID 28514442, 33961781]; PDGFA (HPRD) [PMID 10681572]; PDGFB (HPRD) [PMID 10681572]; PDGFRB (IntAct/BioGRID) [PMID 35384245]; PHC1 (BioGRID) [PMID 33961781]; PHF11 (BioGRID) [PMID 33961781]; PIAS1 (IntAct) [PMID 32814053].
A2M interacts with PIK3R1 (IntAct) [PMID 32814053]; PINK1 (BioGRID) [PMID 31300519]; POGLUT1 (IntAct/BioGRID) [PMID 28514442, 33961781]; PPP2R2B (BioGRID) [PMID 33961781]; PRADC1 (IntAct/BioGRID) [PMID 28514442, 33961781]; PRAM1 (IntAct/BioGRID) [PMID 21163940]; PRDM1 (IntAct) [PMID 32814053]; PRDX2 (IntAct/BioGRID) [PMID 21163940]; PRTN3 (IntAct) [PMID 17174955]; PTX3 (IntAct/BioGRID) [PMID 28514442]; PZP (IntAct/BioGRID) [PMID 28514442, 33961781]; RAB38 (IntAct) [PMID 32814053]; RAB3A (BioGRID) [PMID 21163940]; RAD23A (IntAct/BioGRID) [PMID 21163940]; RAD54B (BioGRID) [PMID 35831314]; RAF1 (BioGRID) [PMID 36244648]; RAP1B (IntAct/BioGRID) [PMID 21900206]; RETN (BioGRID) [PMID 21163940]; RHBDD1 (BioGRID) [PMID 33961781]; RHEB (IntAct/BioGRID) [PMID 21163940]; RNF112 (IntAct) [PMID 32814053]; RNF183 (IntAct) [PMID 32814053]; RNF32 (IntAct/BioGRID) [PMID 21163940]; RPP14 (IntAct/BioGRID) [PMID 21900206]; RYBP (IntAct/BioGRID) [PMID 34316702].
A2M interacts with S100B (IntAct) [PMID 32814053]; SCARB2 (IntAct) [PMID 17174955]; SCGB1D1 (BioGRID) [PMID 33961781]; SEPTIN8 (IntAct/BioGRID) [PMID 21900206]; SERPINA1 (HPRD) [PMID 12890555]; SFXN4 (BioGRID) [PMID 33961781]; SHBG (BIND/BioGRID/HPRD) [PMID 15862967]; SLC25A5 (IntAct) [PMID 17174955]; SLC25A6 (IntAct) [PMID 17174955]; SLC6A4 (BioGRID) [PMID 7686585]; SMN1 (IntAct/BioGRID) [PMID 21900206, 32814053]; SMN2 (IntAct/BioGRID) [PMID 21900206, 32814053]; SOX2 (BioGRID) [PMID 34732716]; SPACA3 (IntAct) [PMID 2467766]; SPATA12 (IntAct) [PMID 32814053]; SSUH2 (BioGRID) [PMID 33961781]; STAMBPL1 (BioGRID) [PMID 21163940]; STAT3 (BIND) [PMID 15950906]; STS (IntAct) [PMID 17174955]; STUB1 (IntAct) [PMID 32814053]; STX11 (IntAct) [PMID 32814053]; STX17 (BioGRID) [PMID 33961781]; STX19 (IntAct) [PMID 32814053]; SWSAP1 (BioGRID) [PMID 21163940]; SYK (IntAct) [PMID 32814053].
A2M interacts with TEAD1 (IntAct) [PMID 32814053]; TEK (IntAct/BioGRID) [PMID 35384245]; TGFBI (HPRD) [PMID 10681572]; TGIF1 (IntAct/BioGRID) [PMID 21900206]; TGM2 (BioGRID) [PMID 21988832]; TK1 (IntAct/BioGRID) [PMID 21900206]; TNFRSF14 (IntAct/BioGRID) [PMID 21900206]; TOM1L1 (BioGRID) [PMID 35831314]; TP63 (IntAct/BioGRID) [PMID 20085233]; TPP1 (IntAct) [PMID 17174955]; TRAPPC5 (IntAct/BioGRID) [PMID 21163940]; TRIM6 (BioGRID) [PMID 31992359]; TRIM69 (IntAct) [PMID 32814053]; TSC22D1 (IntAct/BioGRID) [PMID 21900206]; TTR (IntAct/BioGRID) [PMID 21900206]; TUBA1B (BioGRID) [PMID 21163940]; TWIST2 (IntAct) [PMID 32814053]; TXN (IntAct) [PMID 32814053]; TYRO3 (BioGRID) [PMID 21163940]; UBE2U (BioGRID) [PMID 33961781]; UBR7 (BioGRID) [PMID 29511261]; UFD1 (IntAct/BioGRID) [PMID 21900206]; UMPS (IntAct/BioGRID) [PMID 21163940]; USP40 (BioGRID) [PMID 35605301]; UTP14A (IntAct) [PMID 32814053].
A2M interacts with VAV2 (BioGRID) [PMID 35831314]; VDAC1 (IntAct) [PMID 17174955]; VPS29 (IntAct) [PMID 32814053]; VPS33A (IntAct) [PMID 32814053]; ZNF366 (IntAct) [PMID 32814053]; ZRANB1 (BioGRID) [PMID 35944360].
A2M is in a complex with ANXA6 (CORUM) [PMID 15226301]; LRP1 (CORUM) [PMID 15226301].